Gene list: PRKAR1B-related neurodegenerative dementia with intermediate filaments ORPHA:412066
Species: Homo sapiens
Database: Enrichr library Orphanet Augmented 2021
Set type: genes associated with a disease
Resource: http://www.orphadata.org/

Genes (101):
- ABHD8 (abhydrolase domain containing 8)
- ACD (ACD shelterin complex subunit and telomerase recruitment factor)
- ACOT7 (acyl-CoA thioesterase 7)
- ADAM11 (ADAM metallopeptidase domain 11)
- ADISSP (adipose secreted signaling protein)
- AJM1 (apical junction component 1 homolog)
- ANKRD13B (ankyrin repeat domain 13B)
- APC2 (APC regulator of Wnt signaling pathway 2)
- ASPNAT (aspartate N-acetyltransferase)
- ATP13A2 (ATPase cation transporting 13A2)
- ATP1A3 (ATPase Na+/K+ transporting subunit alpha 3)
- ATP6V0E2 (ATPase H+ transporting V0 subunit e2)
- B4GALNT4 (beta-1,4-N-acetyl-galactosaminyltransferase 4)
- BAD (BCL2 associated agonist of cell death)
- BBLN (bublin coiled coil protein)
- BRSK1 (BR serine/threonine kinase 1)
- BTBD2 (BTB domain containing 2)
- CA11 (carbonic anhydrase 11 (inactive))
- CALM3 (calmodulin 3)
- CALY (calcyon neuron specific vesicular protein)
- CAMK2N2 (calcium/calmodulin dependent protein kinase II inhibitor 2)
- CASKIN1 (CASK interacting protein 1)
- CCDC106 (coiled-coil domain containing 106)
- CCDC124 (coiled-coil domain containing 124)
- CCDC85B (coiled-coil domain containing 85B)
- CDK5 (cyclin dependent kinase 5)
- CEND1 (cell cycle exit and neuronal differentiation 1)
- CHD5 (chromodomain helicase DNA binding protein 5)
- CHLSN (cholesin)
- CPLX1 (complexin 1)
- CTXN1 (cortexin 1)
- DEAF1 (DEAF1 transcription factor)
- DOHH (deoxyhypusine hydroxylase)
- ECE2 (endothelin converting enzyme 2)
- FAM171A2 (family with sequence similarity 171 member A2)
- FARSA (phenylalanyl-tRNA synthetase subunit alpha)
- FBXL16 (F-box and leucine rich repeat protein 16)
- FDX2 (ferredoxin 2)
- GABRD (gamma-aminobutyric acid type A receptor subunit delta)
- GNG3 (G protein subunit gamma 3)
- GPR137 (G protein-coupled receptor 137)
- GPRIN1 (G protein regulated inducer of neurite outgrowth 1)
- GRIN1 (glutamate ionotropic receptor NMDA type subunit 1)
- HCN2 (hyperpolarization activated cyclic nucleotide gated potassium and sodium channel 2)
- HPCA (hippocalcin)
- HSPBP1 (HSPA (Hsp70) binding protein 1)
- KATNB1 (katanin regulatory subunit B1)
- KCNK4 (potassium two pore domain channel subfamily K member 4)
- KIF3C (kinesin family member 3C)
- KLC2 (kinesin light chain 2)
- KLHDC3 (kelch domain containing 3)
- LMTK3 (lemur tail kinase 3)
- MAG (myelin associated glycoprotein)
- MAP3K10 (mitogen-activated protein kinase kinase kinase 10)
- METTL26 (methyltransferase like 26)
- MLST8 (MTOR associated protein MLST8)
- MRPL28 (mitochondrial ribosomal protein L28)
- MRPL41 (mitochondrial ribosomal protein L41)
- NCDN (neurochondrin)
- NCKIPSD (NCK interacting protein with SH3 domain)
- NSMF (NMDA receptor synaptonuclear signaling and neuronal migration factor)
- NTSR2 (neurotensin receptor 2)
- NYAP1 (neuronal tyrosine phosphorylated phosphoinositide-3-kinase adaptor 1)
- PARD6A (par-6 family cell polarity regulator alpha)
- PDXP (pyridoxal phosphatase)
- PIN1 (peptidylprolyl cis/trans isomerase, NIMA-interacting 1)
- PODXL2 (podocalyxin like 2)
- PPFIA3 (PPFI scaffold protein A3)
- PRKAR1B (protein kinase cAMP-dependent type I regulatory subunit beta)
- PRR7 (proline rich 7, synaptic)
- PRRT1 (proline rich transmembrane protein 1)
- PSD (pleckstrin and Sec7 domain containing)
- PTDSS2 (phosphatidylserine synthase 2)
- PTGES2 (prostaglandin E synthase 2)
- PTPA (protein phosphatase 2 phosphatase activator)
- QDPR (quinoid dihydropteridine reductase)
- RAB3A (RAB3A, member RAS oncogene family)
- RAB6B (RAB6B, member RAS oncogene family)
- RANGAP1 (Ran GTPase activating protein 1)
- RELL2 (RELT like 2)
- RHBDL1 (rhomboid like 1)
- RNF208 (ring finger protein 208)
- RTN4R (reticulon 4 receptor)
- SAMD1 (sterile alpha motif domain containing 1)
- SGTA (small glutamine rich tetratricopeptide repeat co-chaperone alpha)
- SLC25A22 (solute carrier family 25 member 22)
- SLC27A4 (solute carrier family 27 member 4)
- SMIM45 (small integral membrane protein 45)
- SNCB (synuclein beta)
- STK32C (serine/threonine kinase 32C)
- STUB1 (STIP1 homology and U-box containing protein 1)
- STX1A (syntaxin 1A)
- SYNGR3 (synaptogyrin 3)
- TAF6 (TATA-box binding protein associated factor 6)
- TMEM151A (transmembrane protein 151A)
- TMEM160 (transmembrane protein 160)
- TMEM240 (transmembrane protein 240)
- TUBB4A (tubulin beta 4A class IVa)
- USP11 (ubiquitin specific peptidase 11)
- VGF (VGF nerve growth factor inducible)
- YWHAH (tyrosine 3-monooxygenase/tryptophan 5-monooxygenase activation protein eta)
